Gene set: PMC6663880-supp RA118.007074 142469 2 Supp 341906 pslwlx.xls-HEK iR2-Unnamed 12 EPHA3
Species: Homo sapiens
Database: Enrichr library Rummagene kinases
Study: PMC6663880
Set type: gene sets mined from supplementary tables of open-access papers
Resource: https://rummagene.com/

Genes (65):
- ACBD3 (acyl-CoA binding domain containing 3)
- APBB1 (amyloid beta precursor protein binding family B member 1)
- AUP1 (AUP1 lipid droplet regulating VLDL assembly factor)
- BCAP31 (B cell receptor associated protein 31)
- CANT1 (calcium activated nucleotidase 1)
- CD2AP (CD2 associated protein)
- CKAP4 (cytoskeleton associated protein 4)
- CLCC1 (chloride channel CLIC like 1)
- CLINT1 (clathrin interactor 1)
- COPG2 (coat protein complex I subunit gamma 2)
- CSDE1 (cold shock domain containing E1)
- DSG2 (desmoglein 2)
- DVL3 (dishevelled segment polarity protein 3)
- EFHD2 (EF-hand domain family member D2)
- EFNB1 (ephrin B1)
- EFNB2 (ephrin B2)
- EGFR (epidermal growth factor receptor)
- EHBP1 (EH domain binding protein 1)
- EMD (emerin)
- ERBIN (erbb2 interacting protein)
- ESYT1 (extended synaptotagmin 1)
- GOPC (golgi associated PDZ and coiled-coil motif containing)
- GRIN1 (glutamate ionotropic receptor NMDA type subunit 1)
- HGS (hepatocyte growth factor-regulated tyrosine kinase substrate)
- IGF2R (insulin like growth factor 2 receptor)
- IPO7 (importin 7)
- JPH1 (junctophilin 1)
- KTN1 (kinectin 1)
- LARP1 (La ribonucleoprotein 1, translational regulator)
- LEMD3 (LEM domain containing 3)
- LSG1 (large 60S subunit nuclear export GTPase 1)
- MARK2 (microtubule affinity regulating kinase 2)
- MRTFB (myocardin related transcription factor B)
- MTDH (metadherin)
- NSDHL (NAD(P) dependent 3-beta-hydroxysteroid dehydrogenase NSDHL)
- OCLN (occludin)
- PREB (prolactin regulatory element binding)
- RAI14 (retinoic acid induced 14)
- RBP2 (retinol binding protein 2)
- ROR2 (ROR family WNT receptor 2)
- RRBP1 (ribosome binding protein 1)
- RTN4 (reticulon 4)
- SCML2 (Scm polycomb group protein like 2)
- SENP1 (SUMO specific peptidase 1)
- SLK (STE20 like kinase)
- SRPRA (SRP receptor subunit alpha)
- STAM (signal transducing adaptor molecule)
- STAM2 (signal transducing adaptor molecule 2)
- STBD1 (starch binding domain 1)
- STT3B (STT3 oligosaccharyltransferase complex catalytic subunit B)
- STX5 (syntaxin 5)
- SURF6 (surfeit 6)
- SYNJ1 (synaptojanin 1)
- TIPRL (TOR signaling pathway regulator)
- TMX1 (thioredoxin related transmembrane protein 1)
- TOX4 (TOX high mobility group box family member 4)
- TXNL1 (thioredoxin like 1)
- UBXN4 (UBX domain protein 4)
- VAMP3 (vesicle associated membrane protein 3)
- VAPA (VAMP associated protein A)
- VAPB (VAMP associated protein B and C)
- VRK2 (VRK serine/threonine kinase 2)
- WWOX (WW domain containing oxidoreductase)
- XRN1 (5'-3' exoribonuclease 1)
- YKT6 (YKT6 vesicular SNARE protein)
